Organism: Homo sapiens
Source: Gene Ontology annotations
Aspect: cellular component
Evidence codes: IBA biological aspect of ancestor; IDA direct assay; IEA electronic annotation; ISS sequence or structural similarity

Genes annotated directly (8):
- BAX (BCL2 associated X, apoptosis regulator): part of, IDA PMID:9843949
- PPIF (peptidylprolyl isomerase F): part of, IDA PMID:26387735; IBA; IEA
- SLC25A31 (solute carrier family 25 member 31): part of, ISS; IBA; IEA
- SLC25A4 (solute carrier family 25 member 4): part of, ISS; IBA; IEA
- SLC25A5 (solute carrier family 25 member 5): part of, ISS; IBA; IEA
- SLC25A6 (solute carrier family 25 member 6): part of, IBA
- SPG7 (SPG7 matrix AAA peptidase subunit, paraplegin): part of, IDA PMID:26387735
- VDAC1 (voltage dependent anion channel 1): part of, IDA PMID:26387735

GO term: mitochondrial permeability transition pore complex
A protein complex that connects the inner and outer membranes of animal mitochondria and acts as a pore that can open transiently to allow free diffusion of solutes between the mitochondrial matrix and the cytosol. The pore complex is formed of the voltage-dependent anion channel (VDAC), the adenine nucleotide translocase (ANT) and cyclophilin-D (CyP-D).
Identifier: GO:0005757
Synonyms: mitochondrial PT pore complex; MPTP complex
Parent terms: is a pore complex; is a mitochondrial protein-containing complex; part of mitochondrial envelope
